Gene list: RCOR1 GM12878 hg19
Species: Homo sapiens
Database: Enrichr library ENCODE TF ChIP-seq 2015
Set type: target genes near binding peaks of a transcription factor in ChIP experiments
Resource: http://genome.ucsc.edu/ENCODE/downloads.html

Genes (2000):
L2HGDH ITPRIPL2 PMM1 CAMTA2 GSTT1 IL6R ERBB2 TRIM44 LOC648691 ANP32B TICAM1 MZB1 CASP2 UBXN2B ABT1 FAHD2A C12orf43 LIMA1 STAG3L4 STRADA RPRD1A PGAP3 MIR658 ABRACL RNF111
CTSH RFC3 CCDC121 APEH SPOPL POLK SDF4 NUP58 HECTD3 SLC37A4 RPS15 API5 UPF3B CXCL16 CDADC1 OAS2 CEP250 PLSCR3 MBD5 PIP5KL1 ALG14 RECQL5 RDH14 PABPC1L UFL1
CCDC32 LOC100506810 MIR339 ARHGEF17 RASSF1 MRPL9 PLPBP LGALS17A SMYD4 ZBTB24 WASHC5 TMEM223 XYLB CXorf38 SH3TC1 TMEM123 LEF1 STAT2 ALG13 EFNB1 OTUD3 TOMM20 ZNF800 NOA1 RNF144A
MRPL39 ZNF343 TMEM250 TNFRSF13B ANKRD34A TRA2A TTC4 ATXN7L3 TIMM29 GUSBP1 FADD ANKRD31 ZNF777 TBC1D2 WDR20 TUT1 LOC648809 LRRC42 RLF FNTA ARF3 POT1 TRAPPC5 NIPBL GLTP
ZNF568 LOC728613 WDR83OS ZNF562 MIR4470 NCSTN TNFAIP1 ATP5F1D SLC25A12 CETN3 PPP1R15A DAZAP2 FAM120AOS ABHD18 EPS8 MYCL URB1 NAGPA HSCB TPP1 MAGOH PRMT2IP MIR639 SCO1 CCDC39
IARS1 RPS7 CFP CCDC57 TMEM25 LOC148189 DROSHA ZSCAN23 ZNF507 CYLD KIAA1586 IRAG2 IFT38 RPL31 SLC66A1 UBR7 SCARNA13 KLHL17 SH3BGR EXOSC10 ACBD5 GRB2 PMFBP1 LOC646626 ALDOA
SNX32 ACBD7 PTMS R3HCC1 KDM5B ZNF93 TOR4A BBS1 NSUN3 KLHL42 AANAT DPY19L1 MARCHF7 RRP8 CDIP1 ZNF829 PPIE RNF207 LYL1 POLD1 COPE RPS10-NUDT3 ORC3 ATL1 DENR
L3MBTL2 NDUFAF2 RAB10 CNOT9 CBLN2 SEC23IP MRPS2 TRIAP1 ADK EXD3 TUBG1 EIF2S2 APEX1 NOC3L OSCP1 KIF5A POLH CGAS STAT1 EI24 GPR171 FIP1L1 TBCD NF1 GGACT
SPATA4 MGAT4B BKGD HARS2 TAF1C ZNF626 BLOC1S5-TXNDC5 LDAH UTP18 KDM1A CBX8 PCF11 IBA57 DTNA NLRP1 URB2 HEMK2 SLC49A4 ACAD9 NABP2 SRP14 IMP3 POFUT2 MPI CC2D1B
UBE2K CTDSPL2 BUD13 NEDD9 FKBP15 ASPM LNPK DYNLT1 CWF19L1 THYN1 SAR1B PIH1D2 HMGN5 PIK3C3 ZNG1E SKAP1 BTBD9 LYPLA1 JTB KDM5A TMED7-TICAM2 KCNJ2-AS1 SPATC1 CARS1 PPM1B
NOP10 H2AC16 APMAP RRP15 EEF1G EID2 EPCIP-AS1 SURF1 ITGAV MIR4469 LOC100507240 FAM234B TATDN3 AFMID C8orf82 GOLGB1 PSMD14 RFC1 DNAJC24 LOC100506844 CCDC102B TIGD6 YBX3 NLE1 STOM
FLVCR1-DT RIIAD1 CAPZA2 ANGEL1 SOD1 MNAT1 NEU3 SPOCK1 GLB1 RGS16 GPR132 TCAIM ESR1 TSPAN31 CFAP276 NFKB1 RABGAP1 ZNF85 GAB1 SRBD1 LOC402160 ZNF490 CES2 MAK16 SESN1
CNOT6L CMTM3 TAF1 MDS2 ZNF416 ZNF564 UIMC1 SMIM8 PTPN23 WDR53 RHEBL1 TAB1 COPS6 DCK TINF2 RPAP2 ISOC2 LOC100129845 DDHD1 SNRPF RIN3 MARCKSL1 RAMAC OGDHL FUT2BP
ZNF277 HNRNPM PTRH2 BANK1 MIR4437 CAPRIN1 OGFOD2 HPS5 MCEE SYTL1 ENPP4 VSIR RPUSD4 SEZ6 GTPBP10 RPL30 LOC100507032 MIR3676 NADK2 CFL1 EIF5 BMS1P4 MTRF1 ARHGAP10 FAM204A
NUDT1 FNDC11 CYFIP2 BTBD3 ZNF585B MTIF2 HSD3B7 BST2 RAB29 LOC641298 STK36 TTC1 NAPA VPS13A ALKBH2 ACOX1 SIRT2 CD22 BTRC OBI1 NUP42 CFAP20DC UGGT2 FBXO31 CATIP
OTUD5 SNHG20 WDR27 RAB3C MOB3B RTN4IP1 SEMA4B PKIA PCBD2 CENPQ HSD17B11 TRIM56 BPNT1 NDUFAF4 RCC1L DNAJC9-AS1 PRMT7 PNPT1 RPS8 KIAA1328 CCDC43 FBXL13 IQCE RABL2A TEX10
ACCS TTC38 CPSF6 TTC9B ZNF174 ZNF607 DCTN1 EEF2 RAD52 NBEAL2 MLH1 FANCI HLA-H PUS3 CCND2 P2RY1 ZNF761 TSLIG3B GORAB RTP4 KATNIP ABHD2 C1QL4 OST4 INTS13
PUM1 ZNF81 ATG7 CREBZF TATDN1 N4BP1 IDI1 LOC100133957 MOB3A ZNF696 NECAP1 NDUFAB1 TBCE CCDC163 TOR1B HSPE1 BCL3 ADAT1 ZNF707 ANKRD46 LOC100505826 NR2C1 METTL6 TSC22D4 WDR54
TRIM14 BBS12 SAXO2 EFCAB7 DCAF12 TMEM219 C18orf32 LYAR ATP5MF LOC100129726 WDR31 LRRC27 MRPL50 UNC45A PRCD F5 NKTR HAUS3 INTS12 RTF2 RPL24 SUMF2 BET1 CELF1 ZDHHC5
ZNF37A NOP58 GSAP SMC5 RWDD3 ATP13A1 MIR3936HG KIF18A ZCCHC8 NARS2 MIR3667HG TPI1 KIF21B TASOR GABPA FARP2 CLP1 C1orf56 SRF PARS2 RPS10 TMCO6 ACLY LOC100132891 LOC100505746
FPGT-TNNI3K DYNC1I1 ZNF346 BLOC1S5 RBM43 BEND3 CASP9 OTUD7B RNF25 MIR3191 UBE2G2 SARAF AP5M1 GDE1 UBE2E3 THOP1 LINC00235 RPSA PSPH UCKL1 TSPAN12 CD101 BABAM2 PALS2 MARS2
ARRDC2 NDST2 ZNF296 TACO1 MRPL10 MREG ZNG1C SMARCAL1 DIMT1 ZBTB43 DCTN2 NTHL1 CELSR3 YWHAH ALG8 DLG4 INCENP THSD1P1 GPN2 GUSB LMBRD1 ALAS1 PPP3CC GGH RP9P
H2AC25 COMMD4 DONSON CDC42 KIF3B SLFN11 NDUFAF8 CKAP2 SESN2 TM9SF4 GTSE1 PCNX1 C2CD5 TPD52L2 DDOST ANKZF1 MARCHF8 RTCA NFAT5 PTGES3 TPCN2 MGLL ENGASE ZBTB26 IMPDH2
LOC100499466 CFAP20 SLC36A1 EFHC1 RINT1 DDX19B TMEM140 SURF4 HNRNPA1L2 ELP6 PJA2 SSR1 FAAP24 ATP5IF1 MRTO4 ZNF799 MRPL3 RNF43 ACAA1 NR1H2 PPM1K GSR SPRYD7 CLTA VPS9D1
PLXNB2 LOC202781 DHX38 MRPL30 EIF3H INO80B-WBP1 TIMMDC1 POLR2G ANAPC15 TMF1 UBQLN2 ZC3H7B MIR100HG LPGAT1 B9D2 FAIM GDAP2 MIER3 NEK7 STK4 SNRNP40 PPP1CC ELP3 WRAP73 TRIT1
GLG1 WDR3 HAR1B AMZ2 NDUFV1 MBIP LOC144486 GOLT1B TRIM15 TCHP NRG2 SNORD32A GLIPR1L2 BTK CCT4 H2AZ1 ORMDL1 ERMN LAX1 IK ARL1 FLJ32224 SUPT5H DFFB TMEM35B
ATP6V0C RFC5 ANKRD27 WDFY1 ASRGL1 ZSCAN21 MRPL20 LOC285972 PSMG1 PLAAT4 ACSL1 CHDH GRIK4 CALHM1 NRDE2 BIN3 PDK3 PLXNC1 RPL7A BTAF1 RUSC1-AS1 PRIM2 DRC3 RNF113A FXN
ACTR6 TRMT10C JAM3 ABTB2 ZNF284 HLA-DRB5 CIAPIN1 DFFA PIERCE1 COPS3 NET1 CLCN6 ZNF552 LOC100506963 SLC7A7 HIF1AN YKT6 DUS2 EDRF1 ZNF671 IPO4 SEMA6C PRXL2B DUSP12 ZNF669
GNA13 POF1B NFYB AQR TIMM17A CLCN7 TM7SF3 CNNM2 RBM7 PHB1 PCDHGC3 FKBP3 VPS4B HIBADH SH3RF3 PCNA TGS1 PRKAG1 SRGAP1 OVCA2 STX18 LOC100131234 HSD17B10 MRTFB ASCC3
CIB2 MARCHF2 NDUFB4 LOC100505715 CD1D ETAA1 GALK2 FKBP1A ABCC5 BIN1 UBE2Z ALKBH1 POLR1H WDR5B SEPTIN7P2 VAMP4 IFIT1 RPL23AP7 DHX37 CENATAC CFAP43 MCM6 FBXO7 STXBP3 MICAL3
CCDC184 EID1 VPS37B PKD2 NUDT9 COPS9 ZMPSTE24 WDPCP HYCC1 EEF1E1 EEF1E1-BLOC1S5 NSUN5 DOP1A CCDC117 TMEM62 DYNLT2B TTK ORAI3 ARL14EP ISCA1 SYF2 LINC00467 TOMM40L NARS1 STAG3
SMARCD2 KCTD3 TNFAIP8 EFCAB11 EXOC2 THOC1 USP38 UCK2 MIEN1 IDNK MAP3K7 PPFIBP1 SURF2 EMC10 ARL8B MRPL44 AP2B1 MOCS2 SETDB1 RPS4X PAQR3 HNRNPH2 PALM2AKAP2 EXOC5 LOC100507250
ZFP37 HEMK1 SEC24C SHKBP1 TTPAL MIR4505 TMEM101 RPS27 TMEM222 ECH1 BAG5 CWC15 RBM26-AS1 SAAL1 CDC42EP4 GATC VAC14 PABIR2 CUL7 CYBRD1 NAA38 DGAT1 NDUFA2 BOLA1 MYB
CFAP119 LMTK2 SELENOO FAU SFPQ ZNF431 DGCR2 EIF2B3 PPDPF NDUFA6 RNF8 PSMA7 ERP29 NUP98 IFT122 CABIN1 MAPK8IP1 SEPTIN8 MED30 SLC25A5-AS1 DDX55 DCP1B ACSL4 PDF RECQL4
CLYBL TES MRPL49 UTP11 NDUFB9 IFT172 FLNB PRELID3A VAMP8 PCIF1 MRPS17 THAP5 EIF2D SLC16A11 RIC3 CSPP1 FAM111A SP100 LOC728739 TOMM70 PBDC1 SLAIN2 PTCD1 NDFIP1 BECN1
GPD1L STK26 MRS2 PCCB PSMG4 SNRPE DCDC1 ZNF513 BLZF1 STOML2 GART BCL7C TSEN34 NPLOC4 MAP3K4 HROB CHD9 DCAF5 TEX261 COX16 CARD16 SIRAL1 CEP290 BATF FUT4
ZNF107 YOD1 PIH1D1 UROD TBC1D14 SIGMAR1 ZNF226 ABCA15P SEC14L1 UBE2J1 RPN1 TOM1L1 CHAC2 PPP1R2 ZNF615 WASHC4 RBM23 PPM1G ZNF638 CFAP53 FRA10AC1 LARP4 MRPL16 SLC4A11 SPHK1
MOGS PSMC3 UBR4 ARHGAP31 PRDM4 TBC1D30 RPTOR CALB1 PTGR2 NCKAP1L DNAJC8 TRMT6 PEPD AIMP2 DCAF10 ZDHHC2 HPF1 APPBP2 SIPA1 GIT2 FAM241B RSF1 LSM4 TRIQK CDKN2C
CASP4 ESAM SENP5 ZNF273 SS18 ATP6V1C1 AKAP9 MMS19 C9orf40 MRPS27 CTNNBIP1 BFAR ZNF350 TAF9B GSTM4 SPG21 CLPP DOK1 XRCC3 ZNF182 DNAL1 DDX20 C1orf122 CCDC87 BTF3
PAIP2B DNAJC11 ZNF594 DNAAF1 WASHC2EP RNMT RNPEP ZFYVE16 SWT1 COX5A BUB1B HSF2 LOC100289341 GALNT2 CASTOR3P CIRSR AKAP1 ARHGAP42 ME1 ZC3H13 PNMA1 EMC6 HMOX1 CAD PANX1
CCNC PABIR1 SNURF VPS33A ZNF525 IRF8 PPHLN1 NANP SLC29A2 LRRC8D SEMA7A POMT1 KRABD4 DSTYK TXLNG PFDN4 ZFHX2 NUDCD3 PNPLA6 EXOSC3 CREB3L2 APPL1 NME1 USP5 NCAPG
ZDHHC16 SEC22B LOC100130691 FBXL9P SUV39H2 PRKN ZNF397 GBF1 LDLR MCL1 AOAH GPER1 TRIP4 FAF1 NUFIP1 NUDCD2 PMPCA LOC400950 IL32 TRAF1 ZNF625 CFAP251 POGLUT2 ATF6B SCARB1
DDX18 ADCK5 ARL16 SSU72 TMEM41B AMDHD2 DDX52 INTS14 ERLIN1 FLT3 KCNS2 NOPCHAP1 LDAF1 RBM41 DYRK3 SNORD104 TCF25 EIF1B RPF2 ATP5MF-PTCD1 ZNF408 ZSCAN9 FAM120B MRPL38 VCF1
CCNI ARAP1 XBP1 PKMYT1 ATXN7L3B PIGK UBE2N TLNRD1 RABGGTA METTL22 RPL35 SEC23B DLGAP5 ZFAND1 MYL12A B3GAT3 ANKMY2 TRMT2A RPP38-DT NELFA FLJ37035 CCDC82 SAMM50 ELOA CLNS1A
LOC100134868 BSN SDAD1 RUBCNL ELP4 SCAMP3 OSGIN1 EXOC6B NME1-NME2 HECA UBASH3B KDM2A PTAR1 ARHGEF2 SELENOW IRF3 C11orf65 TIMP1 KIF15 DYNC2I2 HSP90AB1 DICER1-AS1 ABCA11P ZNF44 ARL2BP
SNAPC2 FBXO4 COQ2 ZNF501 OSGEP NIT2 ASB16-AS1 GCNT1 ERO1B TMEM70 LOC100506866 LRRIQ3 RPS20 SF3A3 ZNF546 PRPF3 HLTF GUCY1B1 RCE1 SEMA4F PSMA6 TBX21 PDCD4 JADE2 HLA-E
CD68 NSUN6 GRIPAP1 CCP110 PLEK ATR TRMT1L HES4 RNF44 CORO1B C6orf89 RNF122 UQCRC1 GFM2 TMEM102 OFD1 DHX36 PXMP4 TMEM167B TBC1D23 CHTF8 NUP54 DHX34 ZMIZ1 TMEM245
C5orf22 EXOC1 H4C1 SLAMF7 ZBED8L FSBP NAF1 ATOX1 ARSK CDK12 VTRNA1-1 SLC2A3 PGBD4 GFUS LINC00494 LOC148413 FIBP MAFF TBC1D19 ETFA ERCC3 ZMAT3 SRRM3 CDKN1C MMADHC
LOC100128338 ZNF521 TOX4 TBC1D10C TGDS MYD88 ZC3HC1 COMMD1 ACER2 USP8 ZNF680 LINC03040 CPSF1 NCOR1 FADS2 DHDH CD59 CD300LB COG8 EHD3 RAB3GAP2 KLHL11 PHF8 TBXAS1 PRDX2
FKBP1A-SDCBP2 FDX1 ATP6V1D ZMYM3 METTL2A LOC100505854 HLA-DPB2 ZNF438 POLR2K SEC13 ACAT1 ATP6V1H TECR PPP2CB VMP1 MRM1 ABHD14A NDUFA9 STAMBP HNRNPA3 ERCC5 PWP2 GTPBP4 RRS1 MED19
SVIL OXR1 IFIH1 SAE1 ZC3HAV1 KCTD21 SNX1 SLC35B4 EP300 SNHG29 MACIR VTA1 IGFLR1 CEP104 ZNF25 TM9SF2 MKRN1 CFAP410 CDCA2 CALCRL CGRRF1 PRUNE1 PEX39 STK38L CNIH4
MRPS12 MIR4734 RNF24 LRRK2 KANSL2 HM13 TNPO2 IFT20 ANKRD49 INAVA DTYMK SIT1 YIPF3 GCA SMARCE1 ZBTB20 HELQ ADGRG5 FEM1B CNNM4 CENPC HDHD2 PDIA4 VPS4A RARA
MAP3K12 CSNK2A1 AKR7A2 KLHL23 PUS1 LCP1 INO80B LTO1 SLC9B1 UTP25 XRN2 REEP5 NIPAL3 FPGT REPS1 GLOD4 MRPS31 SIAH2 SPTAN1 PALD1 RP9 POLR1F POLR2J4 GHDC CREG1
FSD1 GAA SIL1 OSBP ZNF396 WDR35 PSMD9 RNF167 LOC730227 SERPINB9 GHITM EGLN3 BIRC5 TYK2 SLIRP ZNF79 RRP1 LAMTOR4 CNPY4 APRT RITA1 CEND1 NOM1 IFFO1 H3C1
BYSL FAM47E DPH2 AP1B1 LOC100507053 IQCC OSR2 DESI2 SNORA13 RGL1 BUD23 FAM168B SNORA57 ISG20 CLN3 ELK4 RAB5C MED17 ITGB1 CFAP91 NOLC1 RPL37 PSMD12 RNF216 C1D
SRSF6 SAMD13 XPO7 SLC35E1 TP53BP1 MRPL22 CCT6B FBXO24 CCDC148 LOC100507564 ANXA5 POLR3D AP1G1 SSBP1 CLPX NPTN MYSM1 PARP3 TKT CCDC50 LRGUK MRM2 FLJ33065 BNIP3L BRMS1
PPP1R21 VIPAS39 SNX9 LRP10 ALS2 CHTOP CCL3 ABHD14A-ACY1 ATG4C SVOP LOC100288069 FBN1 SPATC1L EID3 ZNF322 TCTN1 NSG2 DELE1 PXT1 GON4L GFI1 DENND1B WDR59 MED1 PRPF6
KBTBD6 TXLNB SAP30 TRUB1 SLC22A4 ALCAM AATF THAP7-AS1 CDIN1 PIAS2 ACER3 POLR2F TTC33 TMEM179B MIR636 ZSWIM7 TSG101 CCL22 FAM86HP FKBPL EOLA2 RAD50 GLI4 BMP2K RAB3IP
MTCH2 LOC645513 LOC253039 BNIP2 S100A6 PRPS1 DLST NIPA1 TEX30 ZNF765 TAF4B LOC100128788 UBE2L3 GGN NR3C1 C22orf23 GOLGA1 LOC100506649 KIF23 SCYL3 PADI2 LHFPL5 C17orf75 TMEM147 ENTPD6
VDAC3 EML2 IDH3B CATSPERE POGLUT1 NAT9 JPT1 ZNF417 ERMARD SLC25A40 ZNF24 KAT8 SCNM1 WDR89 STMN1 FOSL1 ABCA17P MLF1 ASPSCR1 C2CD4A APBB3 NLRX1 WASHC2C ZNF738 LINC00336
TUBA1C MACROD1 RNASEL CDK5 CD1C SUMF1 STAP2 SMIM12 AGTPBP1 PAGR1 LIPA RAB33B PDCD2L KDM4C MAP2K3 METTL16 AVL9 TM9SF1 CCDC93 POU4F1 USP30 CRBN SNRNP200 SPRYD4 LOC100128398
TMEM214 MINK1 SHARPIN VTRNA1-3 LITAF IL12A XTBD1 THEM6 EMC1 USO1 HBS1L LOC388796 SLC7A6OS PPP5C EPSTI1 HNRNPDL DLAT ASB8 IPO7 ARHGAP30 SNHG6 C9orf78 PELI1 PRPF40A DNTTIP2
EIF3G C3orf52 CTNS TRAPPC2L VPS13D ANKMY1 LOC100132273 RPS19BP1 RPE MITD1 BAG1 TEDC1 TMEM175 EFL1 H2BC10 ABCB6 UBE2I UBALD1 KDM4A GATAD1 CCDC152 COA7 JADE1 MCAT LOC284385
EXD2 ATP6V1G2 RPS19 DPH7 ZNF92 LRRC58 RANGRF SYS1-DBNDD2 LOC100134368 LOC150776 CTCF LRRC20 ZNF433 VPS28 NOL9 C8orf76 RGS5 CNBP MORN2 SEPHS2 NEUROD4 TBC1D7 SLF1 NEURL2 LZTS2
DXO ZDBF2 GADD45GIP1 MNX1 CYTH2 EXOC7 PKN3 TTC23L TMEM120A LCMT1 TALDO1 SNX19 SCRN3 ZMYM2 GBP4 MED18 GMIP CKAP2L GCC2 EAF2 SNX18 CTDSP2 UBL5 EMC4 ABCA5
TPD52L1 ZNF470 AP1AR RNF114 CSNK1G3 PCSK4 DERL3 NPRL3 HMSD DDX51 PIP4K2C RWDD2B ZBTB40 MRPS10 YJU2 SACK1D QTRT1 MAP2K4 GGNBP2 FUNDC1 PPP2R5D NEXMIF LETMD1 ZNF33B RSL1D1
RWDD1 UBE2B ZNF621 HSPE1-MOB4 FBXO34 SRP72 CDK5RAP1 MCPH1 RHBDD2 APOL6 ZNF354B ZCRB1 VTRNA2-1 TPT1 SLC52A2 MIR4750 TRIM25 CTU2 ATP5F1C PAN2 GOT2 CHST2 FDX2 HEBP2 C3orf62
ATRX LOC388906 PTPN6 CDPF1 ZNF625-ZNF20 SPDL1 SGO1 FBXW11 PTDSS2 ABCB7 SMC4 NDUFA7 RINL SYAP1 ARMC10 SCN2A CNNM3 UXS1 LONP2 SAT1 UBAP1 EIF2B4 TUBGCP5 SLC25A46 UBA6-DT
EDN1 DDX47 SPTLC1 HIGD1A TRNP1 ABCC4 CEP83 GEMIN5 CMTR1 PMPCB LHPP SPA17 LOC401980 IKZF5 IFT70A NDEL1 ATG4D PA2G4 ZNF582 FABP5P3 EPN1 AVPI1 AGPAT4 LOC100287015 PSMD4
SLC25A4 HLA-DQA1 SETD4 DNAJC17 H2BC7 RSRP1 PSME3IP1 NPM1 TFAP4 PRORSD1P SLC1A5 NEIL2 TPCN1 AFG2B USP39 TMEM41A NDUFAF1 RAD21 CFDP1 NAA20 GPCPD1 ZDHHC21 EHD1 CD74 ABHD5
VPS39 PARP8 BAK1 MBD1 PARL PML CAMP ADAM10 UTP4 ZNF724 H2AC12 CFAP70 PPP1R8 STYK1 CSTPP1 PSAP COX18 MED21 CCR1 ZNF286A WDR90 CTNNB1 IRAK2 HARS1 GGA2
ZNF276 CTSD RBM8A RFX2 ZNF585A ZBTB2 EAF1 MMUT DORIP1 DEPDC5 LOC147804 NIFK ZNF292 SMG8 CYB5B BBS5 KDM6A STEEP1 CFAP298 H2AC8 IPO11 ANXA7 PLPP3 ARMCX6 CXCR5
ZNF737 TSN LRRC8C-DT TERF2 C3AR1 KLHL24 NKIRAS2 NME7 SLC11A2 STOML1 NFKBIL1 JAML RANBP6 RNF10 VGF ARHGEF11 SEPTIN7 RAB11FIP2 ZNF572 WBP1L VPS11 NEK9 ZNF337 RHPN1-AS1 HACD3
HADH C7orf25 LOC652276 SIKE1 FYCO1 ZNF445 PDS5A SLC39A14 HNRNPD ARMC9 ZNF805 TIMM10 AUP1 SF1 CBR1 YRDC BAP1 ZNF184 FTO PYROXD1 KAT2A TSPAN3 GTF2B TCP11L2 LOC100133091
DNAJB9 TRNAU1AP DNMT3A SEPSECS NRM TUBA4A CCDC102A LRWD1 XAB2 DUSP3 LOC644714 ZNF576 ARMC8 HARBI1 RPS24 PEX14 IRAK3 XRCC5 ALDH18A1 NSDHL ADPRM LYSMD1 BTD USP6NL MYO1E
NOP2 LOC100130992 UPRT PIGL SAMSN1 GPR108 ZNF512 ZNF225 NDUFB7 WDR73 SLC25A53 ZBTB11 RUSF1 ZNF600 CALCOCO2 TRAPPC1 MIR3917 FAM171B ZNF653 SPAG16 FABP5 TSPYL2 HGS LOC645434 SNU13
POR RIOX1 POLQ LETM1 HERPUD2 ZNF138 MIR3662 CSTF3 TMEM184C FAM218A RCN1 TOR1A PSMG3-AS1 CD55 VAPA DCAF17 GPATCH3 DMRT2 TMEM94 UQCR10 PCYT1A LOC147727 C6orf52 TMED7 EXOSC6
YARS2 CIAO3 MBD2 HSDL1 RGPD8 PARP1 CMSS1 LOC100288846 GEMIN8P4 TNFSF9 SPIN2B MIR148A COQ9 INPP5F RAB23 GPATCH4 TRPM7 KAT5 TOMM22 NDUFB3 LOC285074 ULK3 POLR2H AP2S1 RCOR1
PSMB6 LIG4 ATF4 ZBP1 ELOVL6 STMP1 ZNF771 NXF1 FBXL6 ADPRS TNFRSF17 RBM4 TNFRSF1B TMEM65 UBE4B BAG4 SLC38A9 CCT5 TTC39B ZKSCAN5 LOC647979 EIF1 DDI2 ZNF776 ZNF559-ZNF177
ZBED5 NAMPT SLC17A9 ADAM28 SBDSP1 MTRF1L SF3B5 DDA1 SPAG8 PRDX3 RETREG3 CDK4 TCEA1 SLC33A1 METTL2B UMPS ATP6V1F H4C9 SAFB2 DHODH FLAD1 HSPA8 SINHCAF RPL13 PEAK1
